Organism: Rattus norvegicus
Source: Alliance of Genome Resources disease annotations
Evidence codes: IEA electronic annotation

Associated genes (5):
- Mbnl3 (muscleblind-like splicing regulator 3): implicated via orthology, IEA based on mbl (Dme)
- Cnbp (CCHC-type zinc finger, nucleic acid binding protein): implicated via orthology, IEA based on CNBP (Dme), CNBP (Hsa), GIS2 (Sce)
- Mbnl1 (muscleblind-like splicing regulator 1): implicated via orthology, IEA based on mbl (Dme)
- Zcchc13 (zinc finger CCHC-type containing 13): implicated via orthology, IEA based on CNBP (Dme), GIS2 (Sce)
- Mbnl2 (muscleblind-like splicing regulator 2): implicated via orthology, IEA based on mbl (Dme)

Disease: myotonic dystrophy type 2
A myotonic disease that is characterized by myotonia and progressive, proximal muscle wasting and weakness affecting the skeletal and smooth muscles of the neck, shoulders, elbows and hips and has material basis in the autosomal dominant inheritance of the CNBP (ZNF9) gene containing an expansion of a CCTG repeat in intron one.
Identifier: DOID:0050759
Synonyms: proximal myotonic dystrophy; proximal myotonic myopathy; Ricker disease; Ricker syndrome
Parent terms: is a myotonic disease
